Organism: Mus musculus
Source: miEAA, miRWalk GO mature

microRNAs (15):
- mmu-miR-20b-5p
- mmu-miR-24-3p
- mmu-miR-340-5p
- mmu-miR-425-5p
- mmu-miR-146a-5p
- mmu-miR-122-5p
- mmu-miR-16-5p
- mmu-miR-15a-5p
- mmu-miR-7b-5p
- mmu-miR-150-5p
- mmu-miR-125b-5p
- mmu-miR-9-5p
- mmu-miR-93-5p
- mmu-let-7b-5p
- mmu-miR-30e-5p

microRNA set: GO2000273 positive regulation of receptor activity
